Organism: Homo sapiens
Source: DGIdb

Targets (15):
- ABL1 (ABL proto-oncogene 1, non-receptor tyrosine kinase): CGI
- FLT1 (fms related receptor tyrosine kinase 1): inhibitor; ChEMBL, GuideToPharmacology, MyCancerGenome
- FLT3 (fms related receptor tyrosine kinase 3): inhibitor; ChEMBL, JAX-CKB
- FLT4 (fms related receptor tyrosine kinase 4): inhibitor; ChEMBL, GuideToPharmacology, MyCancerGenome
- KDR (kinase insert domain receptor): inhibitor; ChEMBL, GuideToPharmacology, MyCancerGenome, TALC, TTD, TdgClinicalTrial
- KIT (KIT proto-oncogene, receptor tyrosine kinase): inhibitor; ChEMBL
- MET (MET proto-oncogene, receptor tyrosine kinase): inhibitor; CIViC, CancerCommons, ChEMBL, GuideToPharmacology, MyCancerGenome, TALC, TTD, TdgClinicalTrial
- MST1R (macrophage stimulating 1 receptor): inhibitor; TALC
- NRAS (NRAS proto-oncogene, GTPase): JAX-CKB
- PDGFRA (platelet derived growth factor receptor alpha): inhibitor; ChEMBL
- PDGFRB (platelet derived growth factor receptor beta): inhibitor; ChEMBL
- PTCH1 (patched 1): CGI
- ROS1 (ROS proto-oncogene 1, receptor tyrosine kinase): CIViC
- TEK (TEK receptor tyrosine kinase): inhibitor; ChEMBL
- YES1 (YES proto-oncogene 1, Src family tyrosine kinase): DTC

Compound: FORETINIB
